Regulated Necrosis
Homo sapiens, Harmonizome dataset Reactome Pathways 2024

Link: https://reactome.org/PathwayBrowser/#/R-HSA-5218859
Set type: pathway
Association: protein-pathway associations from curated pathways
Measurement: association by literature curation

Genes (61):
- UBA52 (ubiquitin A-52 residue ribosomal protein fusion product 1)
- GNL3 (G protein nucleolar 3)
- FLOT2 (flotillin 2)
- TNFRSF10A (TNF receptor superfamily member 10a)
- CHMP4A (charged multivesicular body protein 4A)
- BAK1 (BCL2 antagonist/killer 1)
- RIPK3 (receptor interacting serine/threonine kinase 3)
- ELANE (elastase, neutrophil expressed)
- GSDMD (gasdermin D)
- TP53 (tumor protein p53)
- TNFRSF10B (TNF receptor superfamily member 10b)
- GZMB (granzyme B)
- FASLG (Fas ligand)
- BIRC2 (baculoviral IAP repeat containing 2)
- CHMP2B (charged multivesicular body protein 2B)
- HSP90AA1 (heat shock protein 90 alpha family class A member 1)
- GSDME (gasdermin E)
- CHMP7 (charged multivesicular body protein 7)
- RPS27A (ribosomal protein S27a)
- CASP8 (caspase 8)
- STUB1 (STIP1 homology and U-box containing protein 1)
- ITCH (itchy E3 ubiquitin protein ligase)
- RRM1 (ribonucleotide reductase catalytic subunit M1)
- CASP3 (caspase 3)
- CASP1 (caspase 1)
- CYCS (cytochrome c, somatic)
- FAS (Fas cell surface death receptor)
- CHMP3 (charged multivesicular body protein 3)
- MLKL (mixed lineage kinase domain like pseudokinase)
- TRADD (TNFRSF1A associated via death domain)
- CHMP6 (charged multivesicular body protein 6)
- FADD (Fas associated via death domain)
- RIPK1 (receptor interacting serine/threonine kinase 1)
- PELI1 (pellino E3 ubiquitin protein ligase 1)
- IL18 (interleukin 18)
- HMGB1 (high mobility group box 1)
- PDCD6IP (programmed cell death 6 interacting protein)
- BAX (BCL2 associated X, apoptosis regulator)
- CHMP4C (charged multivesicular body protein 4C)
- CASP4 (caspase 4)
- CASP5 (caspase 5)
- IRF2 (interferon regulatory factor 2)
- BIRC3 (baculoviral IAP repeat containing 3)
- XIAP (X-linked inhibitor of apoptosis)
- CHMP4B (charged multivesicular body protein 4B)
- TRAF2 (TNF receptor associated factor 2)
- CFLAR (CASP8 and FADD like apoptosis regulator)
- CHMP2A (charged multivesicular body protein 2A)
- UBE2L3 (ubiquitin conjugating enzyme E2 L3)
- FLOT1 (flotillin 1)
- CDC37 (cell division cycle 37, HSP90 cochaperone)
- TP63 (tumor protein p63)
- UBB (ubiquitin B)
- IRF1 (interferon regulatory factor 1)
- PRKN (parkin RBR E3 ubiquitin protein ligase)
- UBC (ubiquitin C)
- OGT (O-linked N-acetylglucosamine (GlcNAc) transferase)
- SDCBP (syndecan binding protein)
- TNFSF10 (TNF superfamily member 10)
- IL1A (interleukin 1 alpha)
- IL1B (interleukin 1 beta)
